Organism: Homo sapiens
Source: HGNC gene groups

Members (1):
- UGCG

Gene group: UDP-glucose ceramide glucosyltransferases
Identifier: HGNC group 450
Parent terms: subgroup of Glycosyltransferases
